Phenotype: small hair follicle bulb
Species: Mus musculus
Database: Mouse Genome Informatics, Mammalian Phenotype annotations of single-gene genotypes
Description: reduced size of the thickening of the proximal end of the hair follicle that contains rapidly proliferating, rather undifferentiated matrix cells (transient amplifying cells), melanocytes and outer root sheath cells
Identifier: MP:0030920
Synonyms: decreased hair follicle bulb size; reduced hair follicle bulb size; small hair bulb
Parent terms: is a abnormal hair follicle bulb morphology

Genes whose perturbation gives this phenotype (2):
- Fgf10 (fibroblast growth factor 10): Fgf10<tm1Ska>/Fgf10<tm1Ska> PMID:11062007
- Sgk3 (serum/glucocorticoid regulated kinase 3): Sgk3<ypc>/Sgk3<ypc> PMID:15871460; Sgk3<fz>/Sgk3<fz>; Sgk3<tm1Okad>/Sgk3<tm1Okad> PMID:16103225
